Organism: Danio rerio
Source: Alliance of Genome Resources disease annotations
Evidence codes: IEA electronic annotation

Associated genes (7):
- hsp70.1 (heat shock cognate 70-kd protein, tandem duplicate 1): implicated via orthology, IEA based on HSPA1A (Hsa)
- hsp70.3 (heat shock cognate 70-kd protein, tandem duplicate 3): implicated via orthology, IEA based on HSPA1A (Hsa)
- hsp70l (heat shock cognate 70-kd protein, like): implicated via orthology, IEA based on HSPA1A (Hsa)
- hspa1b (heat shock protein family A (Hsp70) member 1B): implicated via orthology, IEA based on HSPA1A (Hsa)
- kcnn3 (potassium calcium-activated channel subfamily N member 3): implicated via orthology, IEA based on KCNN3 (Hsa)
- pax6a (paired box 6a): implicated via orthology, IEA based on PAX6 (Hsa)
- pax6b (paired box 6b): implicated via orthology, IEA based on PAX6 (Hsa)

Disease: paranoid schizophrenia
A schizophrenia characterized by delusions or auditory hallucinations of persecution or being plotted against without thought disorder, disorganized behavior, or affective flattening.
Identifier: DOID:1229
Synonyms: chronic paranoid schizophrenia; paranoid schizophrenias; paranoid type schizophrenia; paranoid type schizophrenia subchronic state; paraphrenia - late; paraphrenic schizophrenia
Parent terms: is a schizophrenia
